Blood Cells
Homo sapiens, Enrichr library PhenGenI Association 2021

Set type: genes mapped to variants associated with a trait
Resource: https://www.ncbi.nlm.nih.gov/gap/phegeni

Genes (101):
- RPL6P11 (ribosomal protein L6 pseudogene 11)
- LINC00290 (long independently transcribed non-coding RNA 290)
- IQCJ-SCHIP1 (IQCJ-SCHIP1 readthrough)
- EDN1 (endothelin 1)
- HDAC9 (histone deacetylase 9)
- MIR4719 (microRNA 4719)
- ART2P (ADP-ribosyltransferase 2, pseudogene)
- LINC00603 (long independently transcribed non-coding RNA 603)
- PTGER4 (prostaglandin E receptor 4)
- DACH2 (dachshund family transcription factor 2)
- TASOR (transcription activation suppressor)
- LINC00469 (long independently transcribed non-coding RNA 469)
- C5orf15 (chromosome 5 open reading frame 15)
- STK10 (serine/threonine kinase 10)
- MIR4458 (microRNA 4458)
- BPGM (bisphosphoglycerate mutase)
- HNRNPA1P57 (heterogeneous nuclear ribonucleoprotein A1 pseudogene 57)
- HNRNPA1P47 (heterogeneous nuclear ribonucleoprotein A1 pseudogene 47)
- LINC00583 (long independently transcribed non-coding RNA 583)
- PTPRM (protein tyrosine phosphatase receptor type M)
- RNF150 (ring finger protein 150)
- PTPN14 (protein tyrosine phosphatase non-receptor type 14)
- PPARGC1A (PPARG coactivator 1 alpha)
- LDB2 (LIM domain binding 2)
- RAD17P1 (RAD17 pseudogene 1)
- MTND5P4 (MT-ND5 pseudogene 4)
- IL1R1 (interleukin 1 receptor type 1)
- NR5A2 (nuclear receptor subfamily 5 group A member 2)
- MON1B (MON1 vesicular trafficking associated B)
- MAP1B (microtubule associated protein 1B)
- SEMA5A (semaphorin 5A)
- GLYATL1 (glycine-N-acyltransferase like 1)
- SCHIP1 (schwannomin interacting protein 1)
- BBS9 (Bardet-Biedl syndrome 9)
- CARTPT (CART prepropeptide)
- SMIM31 (small integral membrane protein 31)
- AMD1P1 (adenosylmethionine decarboxylase 1 pseudogene 1)
- LINC00442 (long independently transcribed non-coding RNA 442)
- MRPL50P3 (mitochondrial ribosomal protein L50 pseudogene 3)
- HECTD2-AS1 (HECTD2 antisense RNA 1)
- CLPB (ClpB family mitochondrial disaggregase)
- GDNF-AS1 (GDNF antisense RNA 1)
- ADARB2-AS1 (ADARB2 antisense RNA 1)
- LDHAP3 (lactate dehydrogenase A pseudogene 3)
- MRPS18BP1 (mitochondrial ribosomal protein S18B pseudogene 1)
- CYCSP14 (CYCS pseudogene 14)
- R3HDM2P2 (R3H domain containing 2 pseudogene 2)
- NREP (neuronal regeneration related protein)
- MGAT4C (MGAT4 family member C)
- LOC101927314
- CLK4 (CDC like kinase 4)
- SLC17A1 (solute carrier family 17 member 1)
- LINC01235 (long independently transcribed non-coding RNA 1235)
- RPL7AP58 (ribosomal protein L7a pseudogene 58)
- LRATD1 (LRAT domain containing 1)
- RHOBTB1 (Rho related BTB domain containing 1)
- PHF2P2 (PHD finger protein 2 pseudogene 2)
- DECR1 (2,4-dienoyl-CoA reductase 1)
- MARK2P13 (MARK2 pseudogene 13)
- LINC00700 (long independently transcribed non-coding RNA 700)
- ADD1 (adducin 1)
- FCRL5 (Fc receptor like 5)
- GLYATL1P2 (glycine-N-acyltransferase like 1 pseudogene 2)
- YTHDF1P1 (YTH domain family member 1 pseudogene 1)
- STAMBPL1 (STAM binding protein like 1)
- ESRRG (estrogen related receptor gamma)
- LIPM (lipase family member M)
- LOC102724710 (uncharacterized LOC102724710)
- FMN2 (formin 2)
- AHCYP5 (adenosylhomocysteinase pseudogene 5)
- GIN1 (gypsy retrotransposon integrase 1)
- RPL23AP16 (ribosomal protein L23a pseudogene 16)
- RNU7-2P (RNA, U7 small nuclear 2 pseudogene)
- MIR1289-2 (microRNA 1289-2)
- PPP1R14BP4 (protein phosphatase 1 regulatory inhibitor subunit 14B pseudogene 4)
- AHR (aryl hydrocarbon receptor)
- FAM32DP (family with sequence similarity 32 member D, pseudogene)
- KCNA4 (potassium voltage-gated channel subfamily A member 4)
- PGBD4P4 (piggyBac transposable element derived 4 pseudogene 4)
- SYT9 (synaptotagmin 9)
- RPL21P59 (ribosomal protein L21 pseudogene 59)
- AKR1B10P2 (aldo-keto reductase family 1 member B10 pseudogene 2)
- HRG (histidine rich glycoprotein)
- MGAT5 (alpha-1,6-mannosylglycoprotein 6-beta-N-acetylglucosaminyltransferase)
- PCDH11X (protocadherin 11 X-linked)
- LOC101928923 (uncharacterized LOC101928923)
- RPL17P12 (ribosomal protein L17 pseudogene 12)
- GRIA2 (glutamate ionotropic receptor AMPA type subunit 2)
- GRIK2 (glutamate ionotropic receptor kainate type subunit 2)
- EIF3KP1 (eukaryotic translation initiation factor 3 subunit K pseudogene 1)
- SDK2 (sidekick cell adhesion molecule 2)
- NBAS (NBAS subunit of NRZ tethering complex)
- RPL15P3 (ribosomal protein L15 pseudogene 3)
- PLXDC2 (plexin domain containing 2)
- NREP-AS1 (NREP antisense RNA 1)
- PSME2P1 (proteasome activator subunit 2 pseudogene 1)
- RPS15P6 (ribosomal protein S15 pseudogene 6)
- NXPH1 (neurexophilin 1)
- PRDX4P2 (peroxiredoxin 4 pseudogene 2)
- CDC42P6 (CDC42 pseudogene 6)
- ANP32CP (acidic nuclear phosphoprotein 32 family member C, pseudogene)
